Casp2
Mus musculus, miEAA, NPInter mature

microRNAs (12):
mmu-miR-1898, mmu-miR-20b-3p, mmu-miR-93-3p, mmu-miR-1933-3p, mmu-miR-540-3p, mmu-miR-106b-3p, mmu-miR-292a-3p, mmu-miR-17-3p, mmu-miR-20a-3p, mmu-miR-467a-3p, mmu-miR-106a-5p, mmu-miR-290a-3p
